Gene set: PMC8403940-pnas.2110758118.sd06.xlsx-6 Genes Up 5-Aza LOUCYandDND41-ABCC2
Species: Homo sapiens
Database: Enrichr library Rummagene signatures
Study: PMC8403940
Set type: gene sets mined from supplementary tables of open-access papers
Resource: https://rummagene.com/

Labelled up (54):
- SELENON (selenoprotein N)
- OSR2 (odd-skipped related transciption factor 2)
- EXTL1 (exostosin like glycosyltransferase 1)
- SHROOM2 (shroom family member 2)
- TOM1L1 (target of myb1 like 1 membrane trafficking protein)
- PSAT1 (phosphoserine aminotransferase 1)
- ANKFN1 (ankyrin repeat and fibronectin type III domain containing 1)
- PAX9 (paired box 9)
- CIB2 (calcium and integrin binding family member 2)
- OPLAH (5-oxoprolinase, ATP-hydrolysing)
- ARMH4 (armadillo like helical domain containing 4)
- PANX2 (pannexin 2)
- CILP2 (cartilage intermediate layer protein 2)
- ADHFE1 (alcohol dehydrogenase iron containing 1)
- SDC3 (syndecan 3)
- PRKG2 (protein kinase cGMP-dependent 2)
- OPRL1 (opioid related nociceptin receptor 1)
- GPRIN1 (G protein regulated inducer of neurite outgrowth 1)
- PRCP (prolylcarboxypeptidase)
- DDIAS (DNA damage induced apoptosis suppressor)
- CFAP70 (cilia and flagella associated protein 70)
- HSPG2 (heparan sulfate proteoglycan 2)
- CCDC39 (coiled-coil domain 39 molecular ruler complex subunit)
- HEY1 (hes related family bHLH transcription factor with YRPW motif 1)
- LTBP3 (latent transforming growth factor beta binding protein 3)
- SACK1F (scaffolding CK1 anchoring protein F)
- EGFL7 (EGF like domain multiple 7)
- RGMB (repulsive guidance molecule BMP co-receptor b)
- PCDHGA4 (protocadherin gamma subfamily A, 4)
- ERMAP (erythroblast membrane associated protein (Scianna blood group))
- FBLN2 (fibulin 2)
- PCDHGB1 (protocadherin gamma subfamily B, 1)
- RNF112 (ring finger protein 112)
- EFHD1 (EF-hand domain family member D1)
- ALOX12B (arachidonate 12-lipoxygenase, 12R type)
- SH2D7 (SH2 domain containing 7)
- TET2 (tet methylcytosine dioxygenase 2)
- WHRN (whirlin)
- SLC48A1 (solute carrier family 48 member 1)
- MEIS1 (Meis homeobox 1)
- CREB3L1 (cAMP responsive element binding protein 3 like 1)
- HMCN1 (hemicentin 1)
- STXBP2 (syntaxin binding protein 2)
- SLC3A2 (solute carrier family 3 member 2)
- RASL10B (RAS like family 10 member B)
- ACTL9 (actin like 9)
- TMEM8B (transmembrane protein 8B)
- OSBP2 (oxysterol binding protein 2)
- BHLHE40 (basic helix-loop-helix family member e40)
- SMARCD3 (SWI/SNF related BAF chromatin remodeling complex subunit D3)
- SH2D2A (SH2 domain containing 2A)
- HID1 (HID1 domain containing)
- CCNO (cyclin O)
- MGAM (maltase-glucoamylase)
